Stellate cell, Liver
Mus musculus, singleCellBase

Subtypes: Resting hepatic stellate cell
Papers: Single Cell RNA Sequencing Identifies Subsets of Hepatic Stellate Cells and Myofibroblasts in Liver Fibrosis
Tissue: Liver

Markers, PMID 31137713 (3):
- Angptl6 (angiopoietin-like 6)
- Fcna (ficolin A)
- Fgf21 (fibroblast growth factor 21)

Markers, PMID 31137713 (3):
Fcna Angptl6 Fgf21
